Organism: Rattus norvegicus
Source: Rat Genome Database disease ontology annotations
Evidence codes: ISO sequence orthology

Genes annotated directly (4):
- C3 (complement C3): ISO PMID:19899988
- Dct (dopachrome tautomerase): ISO from ClinVar
- Htra1 (HtrA serine peptidase 1): ISO from ClinVar PMID:16199547; ISO PMID:20157352 | severity, ISO PMID:19796758 | susceptibility, ISO PMID:18207215; ISO PMID:18436811; ISO PMID:19933195
- Mc1r (melanocortin 1 receptor): ISO from ClinVar

Shown not to apply (1):
- Cfb (complement factor B): no association, ISO PMID:19899988

Disease: age related macular degeneration 7
An age related macular degeneration conferred by variation in the HTRA1 gene on chromosome 10q26.
Identifier: DOID:0110019
Synonyms: ARMD7
Parent terms: is a age related macular degeneration
